Organism: Mus musculus
Source: Gene Ontology annotations
Aspect: molecular function
Evidence codes: IDA direct assay; ISO sequence orthology; ISS sequence or structural similarity

Genes annotated directly (4):
- Pin1 (peptidyl-prolyl cis/trans isomerase, NIMA-interacting 1): enables, ISO
- Fbxw7 (F-box and WD-40 domain protein 7): enables, ISS; ISO
- Pin1rt1 (peptidyl-prolyl cis/trans isomerase, NIMA-interacting 1, retrogene 1): enables, ISO
- Nedd4 (neural precursor cell expressed, developmentally down-regulated 4): enables, IDA PMID:10037602

GO term: phosphothreonine residue binding
Binding to a phosphorylated threonine residue within a protein.
Identifier: GO:0050816
Parent terms: is a protein phosphorylated amino acid binding
